transport vesicle membrane
Dictyostelium discoideum, Gene Ontology annotations

The lipid bilayer surrounding a transport vesicle.

Identifier: GO:0030658
Synonyms: constitutive secretory pathway transport vesicle membrane
Parent terms: is a cytoplasmic vesicle membrane; is a bounding membrane of organelle; part of transport vesicle
Child terms with annotated genes: ER to Golgi transport vesicle membrane (19); trans-Golgi network transport vesicle membrane (8)
Aspect: cellular component
Evidence codes: IEA electronic annotation

Genes annotated directly: located in, IEA (5):
- sybA (synaptobrevin domain-containing protein)
- sybB (synaptobrevin domain-containing protein)
- vamp7A (longin domain-containing protein)
- vamp7B (longin domain-containing protein)
- vti1A (v-SNARE family protein)

Further genes annotated to more specific terms (26):
- clc (clathrin light chain)
- DDB_G0282209 (type A von Willebrand factor domain-containing protein)
- DDB_G0271044 (hypothetical protein)
- DDB_G0270238 (hypothetical protein)
- sec24l (hypothetical protein)
- DDB_G0269942 (hypothetical protein)
- sec23 (hypothetical protein)
- DDB_G0275331 (hypothetical protein)
- apm1 (clathrin-adaptor medium chain AP-1)
- sarB (ARF/SAR superfamily protein)
- chcA (clathrin heavy chain)
- ap1b1 (adaptor-related protein complex 1, beta 1 subunit)
- DDB_G0285365 (hypothetical protein)
- ap1g1 (AP-1 complex gamma 1 subunit)
- sec24 (hypothetical protein)
- DDB_G0292396 (hypothetical protein)
- DDB_G0275765 (hypothetical protein)
- sec13 (WD40 repeat-containing protein)
- sarA (ARF/SAR superfamily protein)
- ap1s1 (adapter-related protein complex 1 sigma 1B subunit)
- wimA (hypothetical protein)
- sec31 (WD40 repeat-containing protein)
- ap1s2 (sigma adaptin)
- DDB_G0268452 (v-SNARE family protein)
- vti1B (hypothetical protein)
- cpras1 (Ras GTPase domain-containing protein)
